GO term: response to radiation
Species: Xenopus laevis
Database: Gene Ontology annotations
Description: Any process that results in a change in state or activity of a cell or an organism (in terms of movement, secretion, enzyme production, gene expression, etc.) as a result of an electromagnetic radiation stimulus. Electromagnetic radiation is a propagating wave in space with electric and magnetic components. These components oscillate at right angles to each other and to the direction of propagation.
Identifier: GO:0009314
Synonyms: response to electromagnetic radiation stimulus; response to radiation stimulus
Parent terms: is a response to abiotic stimulus
Child terms with annotated genes: response to light stimulus (42); response to ionizing radiation (17); cellular response to radiation (17)
Aspect: biological process
Evidence codes: IEA electronic annotation

Genes annotated directly (3):
- hus1.L (HUS1 checkpoint clamp component L homeolog): acts upstream of or within, IEA
- rnf168.S (ring finger protein 168, E3 ubiquitin protein ligase S homeolog): acts upstream of or within, IEA
- rnf168.L (ring finger protein 168, E3 ubiquitin protein ligase L homeolog): acts upstream of or within, IEA

Further genes annotated to more specific terms (57):
abraxas1.S, app.L, atm.L, aurkb.L, aurkb.S, babam1.L, babam2.L, brcc3.L, cirbp.L, cops9.S, crip1.L, crip1.S, cul4a.L, cul4a.S, ddb2.L, dtl.L, dtl.S, eif2s1.S, ercc4.L, ercc5.L, ercc8.S, foxb1.S, gja8.L, gna11.L, gnaq.L,
gnaq.S, gnat1.L, gnat1.S, inip.S, nabp2.L, nabp2.S, opn1lw.L, opn1sw.L, opn1sw2.S, opn5.L, opn5.S, opnpl.L, opnpt.L, pclaf.S, phr.L, polh.S, rbx1.L, rbx1.S, rgr.L, rgr.S, rhno1.S, rho.2.L, rho.L, rho.S, rnf8.L,
rnf8.S, stk11.L, ticrr.L, ticrr.S, uvssa.L, xpa.L, xrcc4.L
